Organism: Mus musculus
Source: TFLink, small- and large-scale evidence

Targets (1):
Tyms

Transcription factor: Tfcp2 (transcription factor CP2)
